# abnormal head fold morphology

Organism: Mus musculus (genes given as human orthologs)
Source: Harmonizome dataset MPO Gene-Phenotype Associations
Set type: phenotype
Association: gene-phenotype associations from phenotyping studies of knockout mice
Measurement: association by various assays depending on phenotype

any structural anomaly of the crescent-shaped, ventrally located fold of the embryonic disc at the future cephalic end of the developing embryo; it constitutes the first body fold, and initiates brain, foregut and heart development (Mammalian Phenotype Ontology, MP_0011257)

Genes (8):
CRB2 CTDNEP1 FGFR1 LEFTY2 NODAL PRKCI PTK2 SMAD2

Link: http://www.informatics.jax.org/searches/Phat.cgi?id=MP:0011257
